Organism: Mus musculus
Source: DoRothEA, low-confidence levels D and E
Confidence scale: A (highest, curated) to E (lowest, predicted from motifs or co-expression)

Confidence E, positive mode of regulation (88):
Abtb1 Acbd4 Adgra2 Anks1 Arhgef25 Arvcf Bend5 Bnc2 Bzw2 C1qtnf2 Cbr3 Cct2 Chadl Cntfr Cracr2b Cyp11a1 Cys1 Czib Dnajc4 Dyrk1b Echdc2 Eif2s2 Eif3j1 Eif3j2 Ephx2
Frs3 Fuz Galt Gars1 Gprasp2 Gspt1 Hhipl1 Hoxa2 Hoxa4 Hoxa5 Hoxa6 Hoxa7 Hoxb2 Hoxb3 Hoxb4 Hoxb5 Hoxb6 Hoxd8 Hoxd9 Hsf4 Hvcn1 Il11ra1 Il11ra2 Iqsec2 Islr
Kcnq4 Klhl33 Mamstr Marveld1 Meis1 Mfap4 Mn1 Mxra8 Ntn1 Nynrin Obsl1 Osbpl5 Pacs2 Parp10 Pbx1 Pnpla8 Prdm6 Prmt2 Prrt1 Psmd7 Pyroxd2 Satb2 Selenbp1 Selenbp2 Sh2b1
Skida1 Slc1a7 Slc27a3 Sncg Sorbs3 Timp2 Tmem200b Uba7 Ushbp1 Yars1 Zfp503 Zfp521 Zfp575

Transcription factor: Hoxa3 (homeobox A3)
